# taurine:sodium symporter activity

Organism: Gallus gallus
Source: Gene Ontology annotations
Aspect: molecular function
Evidence codes: IBA biological aspect of ancestor; IEA electronic annotation

Enables the transfer of a solute or solutes from one side of a membrane to the other according to the reaction: taurine(out) + Na+(out) = taurine(in) + Na+(in).

Genes annotated directly (3):
- SLC6A11 (solute carrier family 6 member 11): enables, IEA
- SLC6A13 (solute carrier family 6 member 13): enables, IEA
- SLC6A6 (solute carrier family 6 member 6): enables, IEA; IBA

Identifier: GO:0005369
Parent terms: is a organic acid:sodium symporter activity; is a taurine transmembrane transporter activity
